P10.paaa
Caenorhabditis elegans, Alliance of Genome Resources curated wild-type expression

post-embryonic cell of pedigree P10.paaa

Identifier: WBbt:0007217
Parent terms: is a post-embryonic cell; is a hyp7 precursor cell

Genes expressed here (1):
- mab-5 (Homeobox protein mab-5): (Nematoda Life Stage, immunohistochemistry) PMID:8103754
